Disease: autosomal recessive limb-girdle muscular dystrophy type 2J
Species: Homo sapiens
Database: GenCC gene-disease validity submissions
Identifier: MONDO:0012127

Genes (1):
- TTN (titin): moderate (autosomal recessive, Ambry Genetics); strong (autosomal recessive, Labcorp Genetics (formerly Invitae)) PMID:1619633 PMID:24395473; supportive (autosomal recessive, Orphanet) PMID:20301582
